# OSBPL10

Organism: Homo sapiens
Source: miEAA, miRTarBase mature

microRNAs (74):
hsa-miR-887-5p, hsa-miR-1273h-5p, hsa-miR-6778-3p, hsa-miR-4430, hsa-miR-3689c, hsa-miR-513a-5p, hsa-miR-122-5p, hsa-miR-744-3p, hsa-miR-3689a-3p, hsa-miR-6780a-5p, hsa-miR-3149, hsa-miR-155-5p, hsa-miR-7106-5p, hsa-miR-98-5p, hsa-miR-4781-3p, hsa-miR-6769a-5p, hsa-miR-103b, hsa-miR-6748-5p, hsa-miR-3689b-3p, hsa-miR-222-3p, hsa-miR-668-3p, hsa-miR-27a-3p, hsa-miR-4774-3p, hsa-miR-24-3p, hsa-miR-4701-3p,
hsa-miR-3152-5p, hsa-miR-6788-5p, hsa-miR-215-5p, hsa-miR-129-5p, hsa-miR-3122, hsa-miR-6790-3p, hsa-miR-3934-3p, hsa-miR-125a-3p, hsa-miR-483-3p, hsa-miR-504-3p, hsa-miR-30c-2-3p, hsa-miR-4728-5p, hsa-miR-27b-3p, hsa-miR-6769b-5p, hsa-miR-1-3p, hsa-miR-764, hsa-miR-383-3p, hsa-let-7b-5p, hsa-miR-7977, hsa-miR-6791-3p, hsa-miR-6513-5p, hsa-miR-5698, hsa-miR-6734-3p, hsa-miR-3121-5p, hsa-miR-4423-5p,
hsa-miR-5693, hsa-miR-3667-3p, hsa-miR-6736-5p, hsa-miR-6499-3p, hsa-miR-6501-5p, hsa-miR-6785-5p, hsa-miR-6799-5p, hsa-miR-2467-5p, hsa-miR-3652, hsa-miR-3934-5p, hsa-miR-6829-3p, hsa-miR-6836-3p, hsa-miR-30c-1-3p, hsa-miR-30b-3p, hsa-miR-3135b, hsa-miR-6779-5p, hsa-miR-192-5p, hsa-miR-6821-3p, hsa-miR-149-3p, hsa-miR-450a-1-3p, hsa-miR-6883-5p, hsa-miR-3913-5p, hsa-miR-1262, hsa-miR-143-5p
